Gene list: apoptotic signaling pathway (GO:0097190)
Species: Drosophila melanogaster
Database: FlyEnrichr library GO Biological Process GeneRIF
Set type: genes linked to the term through PubMed papers that mention both

Genes (14):
- 192347
- Akt (Akt kinase)
- ck (crinkled)
- cnc (cap-n-collar)
- Dronc (Death regulator Nedd2-like caspase)
- egr (eiger)
- Lrrk (Leucine-rich repeat kinase)
- Miro (Mitochondrial Rho)
- PGRP-LF (Peptidoglycan recognition protein LF)
- polo (polo)
- Ptp10D (Protein tyrosine phosphatase 10D)
- Ras85D (Ras oncogene at 85D)
- sas (stranded at second)
- sgg (shaggy)
